# WAY-359307

Organism: Homo sapiens
Source: Probes & Drugs

Targets (8):
- EPHX1 (epoxide hydrolase 1): biochemical pActivity 6.8
- EPHX2 (epoxide hydrolase 2): biochemical pActivity 6.8
- NPC1 (NPC intracellular cholesterol transporter 1): biochemical pActivity 5.95
- RAB9A (RAB9A, member RAS oncogene family): biochemical pActivity 6.25
- RORC (RAR related orphan receptor C): biochemical pActivity 5.0
- SMN1 (survival of motor neuron 1, telomeric): biochemical pActivity 4.95
- TP53 (tumor protein p53): biochemical pActivity 4.7
- TSHR (thyroid stimulating hormone receptor): biochemical pActivity 4.5
